regulation of hindgut contraction
Mus musculus, Gene Ontology annotations

Any process that modulates the frequency, rate or extent of muscle contraction of the hindgut, the posterior part of the alimentary canal, including the rectum, and the large intestine.

Identifier: GO:0043134
Parent terms: is a regulation of smooth muscle contraction; is a regulation of digestive system process
Regulates: regulates hindgut contraction
Child terms with annotated genes: positive regulation of hindgut contraction (2)
Aspect: biological process
Evidence codes: IEA electronic annotation; ISO sequence orthology

Genes annotated directly (1):
- Ghsr (growth hormone secretagogue receptor): involved in, ISO; IEA

Further genes annotated to more specific terms (2):
Pawr, Oxt
